# Signaling by ALK

Organism: Homo sapiens
Source: Harmonizome dataset Reactome Pathways 2024
Set type: pathway
Association: protein-pathway associations from curated pathways
Measurement: association by literature curation

Genes (30):
- ALK (ALK receptor tyrosine kinase)
- ALKAL1 (ALK and LTK ligand 1)
- ALKAL2 (ALK and LTK ligand 2)
- CD274 (CD274 molecule)
- DNMT1 (DNA methyltransferase 1)
- EP300 (EP300 lysine acetyltransferase)
- FRS2 (fibroblast growth factor receptor substrate 2)
- HDAC1 (histone deacetylase 1)
- HDAC2 (histone deacetylase 2)
- HDAC3 (histone deacetylase 3)
- HIF1A (hypoxia inducible factor 1 subunit alpha)
- IL2RG (interleukin 2 receptor subunit gamma)
- IRS1 (insulin receptor substrate 1)
- JAK3 (Janus kinase 3)
- MDK (midkine)
- MYC (MYC proto-oncogene, bHLH transcription factor)
- MYCN (MYCN proto-oncogene, bHLH transcription factor)
- PIK3CA (phosphatidylinositol-4,5-bisphosphate 3-kinase catalytic subunit alpha)
- PIK3CB (phosphatidylinositol-4,5-bisphosphate 3-kinase catalytic subunit beta)
- PIK3R1 (phosphoinositide-3-kinase regulatory subunit 1)
- PIK3R2 (phosphoinositide-3-kinase regulatory subunit 2)
- PLCG1 (phospholipase C gamma 1)
- PRDM1 (PR/SET domain 1)
- PTN (pleiotrophin)
- PTPN6 (protein tyrosine phosphatase non-receptor type 6)
- PTPRZ1 (protein tyrosine phosphatase receptor type Z1)
- SHC1 (SHC adaptor protein 1)
- SIN3A (SIN3 transcription regulator family member A)
- SRC (SRC proto-oncogene, non-receptor tyrosine kinase)
- STAT3 (signal transducer and activator of transcription 3)

Link: https://reactome.org/PathwayBrowser/#/R-HSA-201556
